Organism: Homo sapiens
Source: miEAA, miRWalk GO mature

microRNAs (20):
- hsa-miR-15b-5p
- hsa-miR-27a-3p
- hsa-miR-26b-5p
- hsa-miR-16-5p
- hsa-miR-32-5p
- hsa-miR-26a-5p
- hsa-miR-9-5p
- hsa-miR-616-5p
- hsa-miR-155-5p
- hsa-miR-193b-3p
- hsa-miR-615-3p
- hsa-miR-33a-5p
- hsa-let-7b-5p
- hsa-miR-1-3p
- hsa-miR-27b-3p
- hsa-miR-335-5p
- hsa-miR-98-5p
- hsa-miR-484
- hsa-miR-361-5p
- hsa-miR-222-3p

microRNA set: GO0006882 cellular zinc ion homeostasis
